Organism: Homo sapiens
Source: Harmonizome dataset DISEASES Text-mining Gene-Disease Association Evidence Scores
Set type: disease
Association: gene-disease associations from automated text-mining of biomedical literature
Measurement: association by text-mining

Genes (13):
ACHE HTR4 MLNR BCHE KCNMA1 MLN HSPG2 CD59 CALB2 LCK ITGA2 SYP B2M

Set: functional colonic disease
